Organism: Homo sapiens
Source: Enrichr library Rummagene transcription factors
Set type: gene sets mined from supplementary tables of open-access papers
Resource: https://rummagene.com/

Genes (249):
ABCG1, ACVR1C, ACVRL1, ADORA2B, AGPAT2, ALDH1A2, AMELX, AMELY, ANPEP, ANXA2, ANXA2P2, APOE, ATM, BCL2L11, BID, BLK, BNIP3L, BRCA1, C1QA, CASP3, CASQ2, CBFB, CBL, CCL2, CCL5,
CCND1, CCR5, CD160, CD40LG, CD86, CDKN1A, CDKN2A, CEACAM1, CEACAM5, CEACAM6, CEACAM7, CFH, CHUK, CKS1B, CKS2, CMA1, CMIP, COL2A1, COL4A3, CORT, CSF1, CSK, CXCL1, CXCL2, CXCL3,
CXCL5, CXCL6, CYP2C18, CYP7A1, DMD, DSP, DYSF, E2F1, E2F2, E2F3, E2F4, E2F8, EDN1, EMD, EOMES, EP300, EPHB1, ERBB2, ERBB3, F2, F2R, F2RL3, F7, FADD, FAS,
FBN1, FCGR2A, FCGR2B, FCGR2C, FCGR3A, FCGR3B, FGA, FGF1, FLT1, FOS, FOSL1, FOXE1, FOXM1, G6PC1, GABPA, GADD45B, GAPDH, GCLC, GCLM, GDF15, GPX1, GRP, H1-2, HAS2, HDAC6,
HIVEP1, HMGA1, HOXD3, HRH2, HSF1, HSF2, HTRA1, IFNA1, IFNA10, IFNA13, IFNA14, IFNA16, IFNA17, IFNA2, IFNA21, IFNA4, IFNA5, IFNA6, IFNA7, IFNA8, IFNAR1, IFNB1, IFNG, IFNGR1, IFNK,
IFNL1, IFNL2, IFNL3, IGF2BP1, IK, IKBKB, IKBKG, IKZF4, IL10, IL10RA, IL12B, IL12RB1, IL13, IL15, IL17F, IL17RA, IL1A, IL1RN, IL2, IL27, IL4, IL6, INHBB, IRF1, IRF7,
IRF8, IRS4, ITGAV, ITGB6, JAK1, JUN, LPAR1, LRP1, LTA, MAP2K1, MAP3K1, MAP3K7, MAPK1, MAPK8, MARCKSL1, MCPH1, MSC, MXI1, MYCN, MYD88, MYOZ2, NCOR1, NLRP12, NMB, NPC1,
PARP9, PCBP2, PEX5L, PLAA, PLP1, PRKCD, PRL, PSG1, PSG3, PSG4, PSG6, PSG7, PSG8, PSG9, PTAFR, PTH, PTPRC, PTPRG, RB1, RBL1, RBL2, RCAN1, RFX5, RIGI, ROCK1,
RPS6KA4, RPS6KA5, S100A6, S100B, S1PR1, SEMA7A, SMAD7, SMOC2, SOCS1, SOCS3, SPDEF, SPI1, STAT1, STAT6, TAB1, TBK1, TBX21, TCF7, TFDP1, TFDP3, TGFB1, TGFB3, TGFBR1, THAP1, TICAM1,
TLR4, TNC, TNFSF10, TNFSF11, TNFSF12, TNFSF12-TNFSF13, TNNI3, TNXA, TNXB, TRIM28, TRPM2, TWIST2, TXK, UBA7, USP18, USP41P, UXT, VEGFA, VHL, VSX2, WDR5, XBP1, ZBTB16, ZBTB7B

Gene list: PMC3382432-1471-2105-13-46-S5.XLS-CHOP-Regulator DDIT3
Study: PMC3382432
